ZNF365 (zinc finger protein 365)
Homo sapiens, ChEA3 tissue library, hematopoietic

Content: genes co-expressed with the factor in samples of this tissue

Co-expressed genes (300):
MDH1B, TMEM138, LHFPL5, MMUT, DSTNP5, OR5M12P, SHISA9, CTD-2568A17.1, WTIP, CNN3P1, ABCC9, RPS17P14, NR5A2, CHST6, MOBP, DEFB127, APBA3, ABCA6, MYLK3, OLA1P3, TNNT2, PNPLA1, PRKN, HERC2P5, SSTR2,
XKR9, B3GALT2, HERC2P8, SIM2, CTRC, FSIP2, ACACB, RP11-382D8.5, DACT3, CNKSR3, MPLKIP, L2HGDH, GADL1, VSNL1, CEP43, RP1L1, BCAS4, PCDHB1, ACTR3C, RP11-749H20.3, SLC30A2, MIR9-1HG, TTLL9, CCR4, ADAM29,
ADRB2, WDPCP, ZSCAN4, TYRO3, HTN1, HHLA2, ODAPH, GTF2IRD2, MARVELD3, CDK10, KIR3DX1, KCNE4, ESYT3, GJC1, EMP2, C2orf92, SRD5A1, DDHD1, SULT2A1, ZNF793, TACC2, CFAP221, DENND2A, ADAMTS4, ASAH2B,
FGD5P1, HSD17B2, FITM2, AC010287.1, GDA, USHBP1, NXNL2, EFCAB12, MOGAT3, HRH1, MAP1LC3C, RP11-644F5.17, PCDHA4, ODF2L, RP1-34L19.1, HES2, TCF23, HTRA4, ZNF774, RSPH10B2, TNNI1, DNAH3, PPIAL4G, RIMS2, SLC16A10,
DRAXIN, MLPH, PCDHA10, RP11-111M22.2, KCNV1, OTUD7B, PANO1, AC004076.7, RPLP0P2, BEND2, RFXAP, ADGRF1, TFAP4, EYS, TIPE3, NPFFR1, SPATA17, RP11-492D6.3, ZNF713, PLCD3, PLEKHD1, WNT9B, TLCD2, CA5A, B3GAT1,
RSPH10B, RP11-286N22.8, DENND2C, AC073065.3, ADAM32, CCDC160, ZBTB8B, ZNF114, LASP1NB, ADAMTSL3, MOCS3, REXO1L1P, PLA2G4D, DNAL1, DHX36, SH2D3A, GALNT15, RPL31P9, ZNF382, CATSPERG, RBM22P2, TMEM130, ZNF417, IYD, PSMG4,
MYORG, ARFGEF3, WSB1, SPATA6L, SCN3B, PTGR2, CHST5, GTF2IP11, AC008132.13, MAS1, C7, ZNF875, EFHC1, SAG, LRRC10, ZNF969P, ZNF829, DIPK2B, OPRD1, KCTD19, TRIM35, TMC7, CCDC144A, FER1L4, LCLAT1,
AKR1B15, TERB1, CTF1, CLN5, PARP6, ZNF506, SLC29A4, POPDC1, NODAL, FRS2, AC016712.1, CWF19L2, SANBR, ATP6V0D2, ZNF101, RP11-24B13.2, PTGIS, TRMT44, ACBD7, RBM17P3, TSLIG3C, CCDC148, ASTN2, RP11-809N15.3, CA14,
ITGA1, C5AR2, SLC44A3-AS1, CYP17A1, L34079.2, LGI1, CTD-2311M21.2, CFL1P1, DNAJC22, INTU, SCRG1, XKR4, METTL25, TSPAN10, HAP1, TAS2R10, RP11-477G18.2, KCNC4, AC005086.2, KIRREL3, YWHAQP5, RBM17P2, A1BG, FGF13, AC002429.5,
NEDD4, SEMA3B, CFAP74, ADCY2, PLA2G4C, ETF1P1, FARP1, GGT6, PKD1L2, RP11-347C12.3, REEP1, CA6, GBP6, CPT1C, SCIN, BMPR1A, CPEB1, NUDT9, TMPRSS12, CYP4F11, DNAJC24, AMD1P4, DHRS2, RPL21P5, CLCN2,
PDE4C, LYRM7, GALR1, RP11-307A17.2, BNIP3P37, SBSPON, SRGAP3, RP11-266L9.1, FBLIM1, PXYLP1, OPHN1, CTD-2521M24.4, CTNNA2, ZC3H11D, KCNB1, ZNF716, HELB, ASB4, HSD17B13, TINCR, SLC60A2, FZD4, RP11-80F22.16, PGBD5, SNTB2,
SLC24A2, CNTNAP3B, LRRC74B, HCAR1, RPS29P25, TRIM73, OR13I1P, HAMP, TBC1D32, FFAR2, FBXL8, ANKRD20A5P, GPR157, DOCK7, TMPRSS13, HMGN2P46, RND2, KPNA5, CDKL5, TLL2, ANKRD30B, TANC1, MAPT, DNM1P51, GTF2IRD1
